pigment cell
Drosophila melanogaster, Alliance of Genome Resources curated wild-type expression

Glial cell of the retina (Edwards and Meinertzhagen, 2010; Liu et al., 2015) that produces screening pigments (Tomlinson, 2012). These pigments form layers around the retina and each ommatidium to prevent lateral transfer of light, ensuring photoreceptors of one ommatidium are activated only by light entering through one lens (Tomlinson, 2012). These cells also have metabolic interactions with photoreceptor neurons, providing alanine (Edwards and Meinertzhagen, 2010) and removing lipids (Liu et al., 2015).

Identifier: FBbt:00004230
Synonyms: pigment glial cell
Parent terms: is a sensory organ cell; is a adult PNS glial cell; part of retina
Child terms with annotated genes: primary pigment cell (20); secondary pigment cell (11); tertiary pigment cell (11)

Genes expressed here (15):
- sina (seven in absentia): (pupal stage P7, immunohistochemistry) PMID:2146028
- Balat (Beta-alanine transporter): (adult stage, in situ reporter) PMID:28806173
- kst (karst): (pupal stage P7, immunohistochemistry) PMID:20048344; (pupal stage P6, immunohistochemistry) PMID:20048344; 2 more
- Egfr (Epidermal growth factor receptor): (third instar larval stage, immunohistochemistry) PMID:9882502
- Cpr72Ec (Cuticular protein 72Ec): (pharate adult stage P8, RNA in situ) PMID:28477155
- dlg1 (discs large 1): (third instar larval stage, immunohistochemistry) PMID:18501681
- hth (homothorax): (prepupal stage, immunohistochemistry) PMID:14636555; (pupal stage, immunohistochemistry) PMID:14636555; 1 more
- Itpr (Inositol 1,4,5,-trisphosphate receptor): (adult stage, immunohistochemistry) PMID:7556937
- Gga (Golgi-localized, gamma-adaptin ear containing, ARF binding protein): (adult stage, immunohistochemistry) PMID:21923734
- mnb (minibrain): (adult stage, immunohistochemistry) PMID:7857639
- rb (ruby): (pharate adult stage P13, northern) PMID:10790396; (adult stage, northern) PMID:10790396
- lz (lozenge): (pupal stage, in situ reporter) PMID:27747375
- aop (anterior open): (pupal stage, immunohistochemistry) PMID:1505027
- rdhB (retinol dehydrogenase B): (adult stage, in situ reporter) PMID:17452532; (adult stage, in situ reporter) PMID:25918398; 17 more
- GLaz (Glial Lazarillo): (adult stage, in situ reporter) PMID:28965825

Further genes annotated to more specific terms (25):
aos, B-H2, bbg, cindr, Crys, E(spl)m8-HLH, ec, Fatp1, ft, gl, hbs, klu, morgue, mri, primo-1, primo-2, Psn, retinin, rst, sns, spi, sv, ttk, w, X11L
